Phenotype: Aggressive behavior (part 2 of 2)
Species: Homo sapiens
Database: Human Phenotype Ontology gene annotations
Description: Behavior or an act aimed at harming a person, animal, or physical property (e.g., acts of physical violence; shouting, swearing, and using harsh language; slashing someone's tires).
Identifier: HP:0000718
Synonyms: Aggression; Aggressiveness
Parent terms: is a Disinhibition
Child terms with annotated genes: Violent behavior (3); Age-inappropriate oppositional behavior (6)

Genes with this phenotype in their diseases, continued:
- MYT1L: intellectual developmental disorder, autosomal dominant 39 (OMIM:616521, 10/12); MYT1L-related developmental delay-intellectual disability-obesity syndrome (ORPHA:647799, frequent)
- PIDD1: intellectual developmental disorder, autosomal recessive 75, with neuropsychiatric features and variant lissencephaly (OMIM:619827, 6/12)
- CTNNB1: Intellectual disability-eye abnormalities-microcephaly-peripheral spasticity syndrome (ORPHA:404473, occasional); severe intellectual disability-progressive spastic diplegia syndrome (OMIM:615075, 1/4)
- SHANK3: Phelan-McDermid syndrome (OMIM:606232, 25%)
- VCP: Behavioral variant of frontotemporal dementia (ORPHA:275864, very frequent)
- WDR45 (WD repeat domain 45): neurodegeneration with brain iron accumulation 5 (OMIM:300894, 2/5); Beta-propeller protein-associated neurodegeneration (ORPHA:329284, occasional)
- USP9X: intellectual developmental disorder, X-linked 99 (OMIM:300919, 1/5)
- MARK2: autosomal dominant intellectual developmental disorder 76 (OMIM:621285, 1/1)
- PSEN1: Behavioral variant of frontotemporal dementia (ORPHA:275864, very frequent)
- CHD8: 14q11.2 microduplication syndrome (ORPHA:261229, frequent)
- NSD1: Sotos syndrome (ORPHA:821, occasional); Sotos syndrome (OMIM:117550, 1/1)
- ADNP: Helsmoortel-Van der Aa syndrome (ORPHA:404448, occasional)
- AGO2: Lessel-Kreienkamp syndrome (OMIM:619149, 4/17)
- FRMPD4: intellectual developmental disorder, X-linked 104 (OMIM:300983, 3/7)
- KMT2E: O'Donnell-Luria-Rodan syndrome (OMIM:618512)
- ATP1A3: Alternating hemiplegia of childhood (ORPHA:2131, occasional)
- AGO1: neurodevelopmental disorder with language delay and behavioral abnormalities, with or without seizures (OMIM:620292, 11/24)
- SASS6: microcephaly 14, primary, autosomal recessive (OMIM:616402, 4/4)
- GRN: Behavioral variant of frontotemporal dementia (ORPHA:275864, very frequent)
- SLC32A1: developmental and epileptic encephalopathy 114 (OMIM:620774, 1/2)
- KMT2A: Wiedemann-Steiner syndrome (ORPHA:319182, frequent); Wiedemann-Steiner syndrome (OMIM:605130, 3/11)
- FAM177A1: neurodevelopmental disorder with white matter abnormalities and gait disturbance (OMIM:621152, 3/4)
- PRODH: hyperprolinemia type 1 (OMIM:239500)
- ALDH4A1: Hyperprolinemia type 2 (ORPHA:79101, occasional)
- ALDH5A1: succinic semialdehyde dehydrogenase deficiency (OMIM:271980)
- BCORL1: Shukla-Vernon syndrome (OMIM:301029, 2/5)
- SGSM3: autosomal recessive intellectual developmental disorder 84 (OMIM:620401, 2/2)
- AFF2: FRAXE intellectual disability (ORPHA:100973, frequent); FRAXE intellectual disability (OMIM:309548, 1/4)
- MED12L: Nizon-Isidor syndrome (OMIM:618872, 4/7)
- PTBP1: STAD syndrome (OMIM:621495, 1/5)
- IQSEC2: intellectual developmental disorder, X-linked 1 (OMIM:309530, 3/12)
- GLDC: glycine encephalopathy 1 (OMIM:605899)
- GNB1: intellectual developmental disorder, autosomal dominant 42 (OMIM:616973, 1/13)
- PSMD12 (proteasome 26S subunit, non-ATPase 12): 17q24.2 microdeletion syndrome (ORPHA:529962, occasional); Stankiewicz-Isidor syndrome (OMIM:617516, 1/1)
- SLC6A8: creatine transporter deficiency (OMIM:300352)
- BRF1: cerebellar-facial-dental syndrome (OMIM:616202, 2/6)
- CEP152: microcephaly 9, primary, autosomal recessive (OMIM:614852, 3/3)
- GRIA3: syndromic X-linked intellectual disability 94 (OMIM:300699, 3/3); X-linked intellectual disability due to GRIA3 mutations (ORPHA:364028, occasional)
- GRIN2A: Developmental and epileptic encephalopathy with spike-wave activation in sleep (ORPHA:725, occasional); Landau-Kleffner syndrome (ORPHA:98818, occasional)
- TIMM50: 3-methylglutaconic aciduria type 9 (OMIM:617698, 3/4); 3-methylglutaconic aciduria type 9 (ORPHA:505216, very frequent)
- PSMB1: neurodevelopmental disorder with microcephaly, hypotonia, and absent language (OMIM:620038, 2/2)
- TTC5: neurodevelopmental disorder with cerebral atrophy and variable facial dysmorphism (OMIM:619244, 2/8)
- MSL2: Karayol-Borroto-Haghshenas neurodevelopmental syndrome (OMIM:620985, 3/8)
- BCOR (BCL6 corepressor): microphthalmia, syndromic 1 (OMIM:309800)
- TMEM106B: Behavioral variant of frontotemporal dementia (ORPHA:275864, very frequent)
- UROC1: urocanic aciduria (OMIM:276880)
- NDC1: neurodevelopmental disorder with achalasia, polyneuropathy, and alacrima (OMIM:621328, 1/2)
- KCNT1: autosomal dominant nocturnal frontal lobe epilepsy 5 (OMIM:615005, occasional)
- MAPK10: Lennox-Gastaut syndrome (ORPHA:2382, frequent)
- CNTNAP2: cortical dysplasia-focal epilepsy syndrome (OMIM:610042, 14/33); CNTNAP2-related developmental and epileptic encephalopathy (ORPHA:163681, occasional)
- SLC2A1: Paroxysmal exertion-induced dyskinesia (ORPHA:98811, occasional); Alternating hemiplegia of childhood (ORPHA:2131, occasional)
- ADSL: adenylosuccinate lyase deficiency (OMIM:103050)
- MT-TL2: Alternating hemiplegia of childhood (ORPHA:2131, occasional)
- APC2: Sotos syndrome (ORPHA:821, occasional)
- GABRA1: Juvenile myoclonic epilepsy (ORPHA:307, very rare)
- RUSC2 (RUN and SH3 domain containing 2): intellectual developmental disorder, autosomal recessive 61 (OMIM:617773, 1/3)
- CASP2: intellectual developmental disorder, autosomal recessive 80, with variant lissencephaly (OMIM:620653, 1/3)
- WAC: Facial dysmorphism-developmental delay-behavioral abnormalities syndrome due to 10p11.21p12.31 microdeletion (ORPHA:284169, frequent); DeSanto-Shinawi syndrome due to WAC point mutation (OMIM:616708); Facial dysmorphism-developmental delay-behavioral abnormalities syndrome due to WAC point mutation (ORPHA:466950, occasional)
- UBAP2L: neurodevelopmental disorder with impaired language, behavioral abnormalities, and dysmorphic facies (OMIM:620494, 6/18)
- UBE4A: neurodevelopmental disorder with hypotonia and gross motor and speech delay (OMIM:619639, 2/6)
- SLC2A3: Huntington disease (ORPHA:399, frequent)
- DHCR7: Smith-Lemli-Opitz syndrome (OMIM:270400)
- PHIP: PHIP-related behavioral problems-intellectual disability-obesity-dysmorphic features syndrome (OMIM:617991, 1/2)
- SMARCA2: intellectual disability-sparse hair-brachydactyly syndrome (OMIM:601358, 1/3)
- SYN1 (synapsin I): X-linked epilepsy-learning disabilities-behavior disorders syndrome (ORPHA:85294, very frequent); epilepsy, X-linked 1, with variable learning disabilities and behavior disorders (OMIM:300491)
- ENTPD1: Autosomal recessive spastic paraplegia type 64 (ORPHA:401810, frequent); hereditary spastic paraplegia 64 (OMIM:615683)
- DDX3X: X-linked intellectual disability-hypotonia-movement disorder syndrome (ORPHA:457260, frequent); intellectual disability, X-linked 102 (OMIM:300958, occasional)
- SUPT16H: 14q11.2 microduplication syndrome (ORPHA:261229, frequent)
- MAB21L1: cerebellar, ocular, craniofacial, and genital syndrome (OMIM:618479); Cerebello-oculo-facio-genital syndrome (ORPHA:495875, occasional)
- EBF3: Distal deletion 10q syndrome (ORPHA:96148, occasional)
- GDAP2: spinocerebellar ataxia, autosomal recessive 27 (OMIM:618369, 1/2)
- GRIK2: neurodevelopmental disorder with impaired language and ataxia and with or without seizures (OMIM:619580, 2/11)
- KDM5C: intellectual developmental disorder, X-linked, syndromic, Claes-Jensen type (OMIM:300534, 13/38); KDM5C-related syndromic X-linked intellectual disability (ORPHA:85279, frequent)
- DGCR2: velocardiofacial syndrome (OMIM:192430)
- CTCF: CTCF-related neurodevelopmental disorder (OMIM:615502, 2/46)
- PACS1 (phosphofurin acidic cluster sorting protein 1): Schuurs-Hoeijmakers syndrome (OMIM:615009)
- ASPM: microcephaly 5, primary, autosomal recessive (OMIM:608716, 3/21)
- ATP1A2: Alternating hemiplegia of childhood (ORPHA:2131, occasional)
- KNL1: microcephaly 4, primary, autosomal recessive (OMIM:604321)
- DNM1L: encephalopathy, lethal, due to defective mitochondrial peroxisomal fission 1 (OMIM:614388, 1/1)
- BPTF: 17q24.2 microdeletion syndrome (ORPHA:529962, occasional)
- RBBP8 (RB binding protein 8, endonuclease): Jawad syndrome (OMIM:251255)
- FEM1B: neurodevelopmental disorder with behavioral, ear, and skeletal abnormalities (OMIM:621263, 2/5)
- NSDHL: CK syndrome (ORPHA:251383, frequent); CK syndrome (OMIM:300831)
- GNS: mucopolysaccharidosis type 3D (OMIM:252940, 1/3)
- CILK1: Juvenile myoclonic epilepsy (ORPHA:307, very rare)
- SUCLG1: Fatal infantile lactic acidosis with methylmalonic aciduria (ORPHA:17, occasional)
- KMT5B (lysine methyltransferase 5B): intellectual developmental disorder, autosomal dominant 51 (OMIM:617788, 1/7)
- POGZ: White-Sutton syndrome (ORPHA:468678, occasional); intellectual disability-microcephaly-strabismus-behavioral abnormalities syndrome (OMIM:616364, 1/5)
- COG3: congenital disorder of glycosylation, type IIbb (OMIM:620546, 2/4)
- SLC1A3: Alternating hemiplegia of childhood (ORPHA:2131, occasional)
- SCN2A: Alternating hemiplegia of childhood (ORPHA:2131, occasional)
- SCAF4: Fliedner-Zweier syndrome (OMIM:620511, 5/9)
- STT3A: congenital disorder of glycosylation, type Iw, autosomal dominant (OMIM:619714, 2/14)
- SLITRK1: Tourette syndrome (OMIM:137580)
- SETD2: Luscan-Lumish syndrome (OMIM:616831)
- WDR62: microcephaly 2, primary, autosomal recessive, with or without cortical malformations (OMIM:604317)
- PLA2G6: autosomal recessive Parkinson disease 14 (OMIM:612953, 1/2)
- CREBBP: Rubinstein-Taybi syndrome due to 16p13.3 microdeletion (ORPHA:353281, occasional); Rubinstein-Taybi syndrome due to CREBBP mutations (ORPHA:353277, occasional)
- PUS3: Severe growth deficiency-strabismus-extensive dermal melanocytosis-intellectual disability syndrome (ORPHA:488627, occasional)
- TRA2B: Ramond-Elliott neurodevelopmental syndrome (OMIM:621421, 1/12)
- TCF20: developmental delay with variable intellectual impairment and behavioral abnormalities (OMIM:618430, 1/2)
- ECM1: lipoid proteinosis (OMIM:247100)
- TTC19: mitochondrial complex III deficiency nuclear type 2 (OMIM:615157)
- FTSJ1: intellectual developmental disorder, X-linked 9 (OMIM:309549, 5/14)
- SMARCE1: Coffin-Siris syndrome (ORPHA:1465, occasional)
- CNKSR2: intellectual developmental disorder, X-linked, syndromic, Houge type (OMIM:301008, 1/1)
- WARS2: parkinsonism-dystonia 3, childhood-onset (OMIM:619738, 1/6); WARS2-related combined oxidative phosphorylation defect (ORPHA:572798, frequent); neurodevelopmental disorder, mitochondrial, with abnormal movements and lactic acidosis, with or without seizures (OMIM:617710, 2/2)
- NIPBL: Cornelia de Lange syndrome 1 (OMIM:122470, 11/19)
- TMEM231: Joubert syndrome 20 (OMIM:614970, 1/3)
- TDO2: familial hypertryptophanemia (OMIM:600627)
- DNMT3A: Tatton-Brown-Rahman syndrome (ORPHA:404443, very rare)
- CAMK2B: intellectual developmental disorder, autosomal dominant 54 (OMIM:617799, 2/10)
- IFNG: Tuberous sclerosis complex (ORPHA:805, frequent)
- IMPA1: intellectual developmental disorder, autosomal recessive 59 (OMIM:617323, 6/9)
- CLCN4: intellectual disability, X-linked 49 (OMIM:300114); CLCN4-related X-linked intellectual disability syndrome (ORPHA:485350, occasional)
- SRCAP: Floating-Harbor syndrome (ORPHA:2044, occasional); Floating-Harbor syndrome (OMIM:136140, 1/1)
- HNRNPH2: intellectual developmental disorder, X-linked, syndromic, Bain type (OMIM:300986, 1/6)
- RNU2-2: developmental and epileptic encephalopathy 119 (OMIM:621304, 2/6)
- FERRY3: intellectual developmental disorder, autosomal recessive 66 (OMIM:618221, 2/8)
- TRAPPC10: neurodevelopmental disorder with microcephaly, short stature, and speech delay (OMIM:620027, 1/2)
- TMEM67: Senior-Boichis syndrome (ORPHA:84081, occasional)
- TREM2: polycystic lipomembranous osteodysplasia with sclerosing leukoencephalopathy 1 (OMIM:221770); Behavioral variant of frontotemporal dementia (ORPHA:275864, very frequent)
- DPYD: Dihydropyrimidine dehydrogenase deficiency (ORPHA:1675, occasional); 1p21.3 microdeletion syndrome (ORPHA:293948, occasional)
- HTT: Huntington disease (ORPHA:399, frequent)
- MED13L (mediator complex subunit 13L): Developmental delay-facial dysmorphism syndrome due to MED13L deficiency (ORPHA:369891, occasional)
- TBX1: velocardiofacial syndrome (OMIM:192430)
- MED12: intellectual developmental disorder, X-linked, syndromic, Lujan-Fryns type (OMIM:309520)
- STEEP1: intellectual developmental disorder, X-linked 107 (OMIM:301013, 1/6)
- PRKAR1B: Marbach-Schaaf neurodevelopmental syndrome (OMIM:619680, 3/6)
- MAOA: Brunner syndrome (OMIM:300615)
- SMARCB1: Coffin-Siris syndrome (ORPHA:1465, occasional)
- SATB2 (SATB homeobox 2): chromosome 2q32-q33 deletion syndrome (OMIM:612313); SATB2-associated syndrome due to a chromosomal rearrangement (ORPHA:251028, frequent); 2q32q33 deletion syndrome (ORPHA:251019, occasional)
- ESS2: velocardiofacial syndrome (OMIM:192430)
- TCF4: Pitt-Hopkins syndrome (ORPHA:2896, occasional)
- NSUN6: intellectual developmental disorder, autosomal recessive 82 (OMIM:620779, 1/2)
- NEXMIF: X-linked intellectual disability, Cantagrel type (OMIM:300912, 3/8)
- NFIB: macrocephaly, acquired, with impaired intellectual development (OMIM:618286, 1/15)
- RAP1GDS1: Alfadhel syndrome (OMIM:620655, 1/1)
- ARID1B: Coffin-Siris syndrome 1 (OMIM:135900, 1/9); Coffin-Siris syndrome (ORPHA:1465, occasional)
- NBEA: neurodevelopmental disorder with or without early-onset generalized epilepsy (OMIM:619157, 4/24)
- JARID2: developmental delay with variable intellectual disability and dysmorphic facies (OMIM:620098, 4/16)
- ALG14: (OMIM:619031, 2/2)
- PIGH: glycosylphosphatidylinositol biosynthesis defect 17 (OMIM:618010, 2/2)
- RNU4-2 (RNA, U4 small nuclear 2): neurodevelopmental disorder with hypotonia, brain anomalies, distinctive facies, and absent language (OMIM:620851, 3/60)
- DCDC2: Senior-Boichis syndrome (ORPHA:84081, occasional)
- SHMT2: neurodevelopmental disorder with cardiomyopathy, spasticity, and brain abnormalities (OMIM:619121, 1/5)
- ZBTB20: Primrose syndrome (OMIM:259050, 1/8)
- TYROBP: polycystic lipomembranous osteodysplasia with sclerosing leukoencephalopathy 1 (OMIM:221770)
- DEAF1: intellectual disability, autosomal dominant 24 (OMIM:615828, 3/4); intellectual disability-epilepsy-extrapyramidal syndrome (OMIM:617171, 3/3); Intellectual disability-epilepsy-extrapyramidal syndrome (ORPHA:468620, frequent)
- PAH (phenylalanine hydroxylase): phenylketonuria (OMIM:261600)
- SCN8A: Myoclonic epilepsy of infancy (ORPHA:86909, frequent)
- AP1S2: Fried syndrome (ORPHA:85335, frequent); X-linked intellectual disability-hypotonia-facial dysmorphism-aggressive behavior syndrome (ORPHA:85329, very frequent); syndromic X-linked intellectual disability 5 (OMIM:304340, 10/21)
- SPEN: Radio-Tartaglia syndrome (OMIM:619312, 11/32)
- ATXN10 (ataxin 10): Spinocerebellar ataxia type 10 (ORPHA:98761, occasional)
- APOE: Alzheimer disease 4 (OMIM:606889, 1/2)
- RLIM: intellectual disability, X-linked 61 (OMIM:300978)
- JRK: Juvenile myoclonic epilepsy (ORPHA:307, very rare)
- CCT3: neurodevelopmental disorder with speech or visual impairment and brain hypomyelination (OMIM:621034, 1/1)
- MAN1B1: Rafiq syndrome (OMIM:614202, 3/12)
- TFE3: intellectual developmental disorder, X-linked, syndromic, with pigmentary mosaicism and coarse facies (OMIM:301066, 1/2)
- NAXD: NAD(P)HX dehydratase deficiency (OMIM:618321, 1/6)
- RNU5B-1: neurodevelopmental disorder with seizures and joint laxity (OMIM:621302, 1/9)
- PTCHD1: autism, susceptibility to, X-linked 4 (OMIM:300830)
- CYP27A1: Cerebrotendinous xanthomatosis (ORPHA:909, occasional)
- SPTBN1: developmental delay, impaired speech, and behavioral abnormalities (OMIM:619475, 4/29)
- VPS13A: Choreoacanthocytosis (ORPHA:2388, occasional); VPS13A-related neurodegenerative disease (OMIM:200150)
- DPF2: Coffin-Siris syndrome (ORPHA:1465, occasional)

Further genes annotated to more specific terms (4):
COQ5, LSM7, PANK2, PIGL
